Triphenylacrylonitrile
Homo sapiens, DSigDB

Evidence: Therapeutic Target Database

Inhibitor (7):
PRKCQ, PRKCG, PRKCD, PRKCB, PRKCZ, PRKCE, PRKCA
